Transcription factor: TFDP3 (transcription factor Dp family member 3)
Species: Homo sapiens
Database: ChEA3 tissue library, endocrine glands
Content: genes co-expressed with the factor in samples of this tissue

Co-expressed genes (300):
RPS7P9, RP11-323A7.1, AC090955.5, DEFB106A, MRM3P2, RP1-191J18.65, SOD1P2, RP4-581F12.1, RP13-147D17.1, RP11-392C20.1, RAD23BP2, PSAT1P4, CYCSP33, RP11-243J16.8, MYO5BP3, AC090453.1, VTI1BP3, AL050303.11, SNRPCP15, CDK5P1, ABHD17AP9, ARL2BPP2, RPL37P3, RP11-290L1.6, PRR13P7,
AC079907.1, BTF3P14, SNRPGP8, AL139333.1, ALDH7A1P3, HMGB3P11, CTD-2350C19.5, HMGB3P30, RP11-382N13.6, RP11-8J9.5, DYNLL1P7, OR52M1, RANP9, POLR3GP1, RP11-471G13.2, FAF2P1, RP11-220H4.6, GRAMD4P6, CYCSP48, FABP3P2, EEF1A1P37, RCC2P5, AC003958.6, SUMO2P6, RP11-552J9.12,
RP11-571E6.1, PDCL2P2, RP11-643A5.1, KRTAP4-6, MTCYBP5, RP11-285M22.2, RPL35AP22, BMI1P1, RPSAP34, RP11-5O23.1, TUBB1P1, RP11-506B6.5, RPL23AP56, NUP210P1, RP11-296C13.1, LL22NC03-123E1.5, VN1R90P, RP11-384C12.1, GAPDHP26, RAB28P3, RP11-468N14.10, OR10U1P, DEFB121, RP11-104D21.2, RP11-321L2.3,
RP11-340M11.1, CDK2AP2P3, RP11-322A17.3, RP11-269M20.2, RP11-344G13.2, RP11-48L13.1, RP11-500G9.1, OR5D15P, ZNF736P6Y, RP11-434J24.2, OR4E1, AC104843.4, RPS15AP27, RP11-52M17.1, TMT1AP1, MRPL35P4, RP11-368P15.1, RP11-1137G4.5, RP11-681H10.1, CYCSP35, OR4K17, OR5M13P, RP11-790I12.3, AC079767.3, HSFY1P1,
RP11-344N17.6, RP11-60C6.6, OR4A9P, RP1-31B8.1, RP11-352B15.5, FBP2P1, RP11-72I18.1, RP11-16F15.4, RP11-569H17.1, RP11-215I16.1, RP11-493E3.2, AC104698.2, OR5BN1P, OR10D4P, RP11-133N21.12, OR2M4, HMGN2P10, SLC6A18, CTC-575C13.3, MESTP2, SERBP1P4, AC024082.4, RPL9P15, BSPH1, RP11-415I12.1,
RP11-432M8.6, OR2T12, RP11-245G13.1, RP6-166C19.14, CTC-431G16.3, AP003385.2, RP11-692C24.3, AC037482.2, RP4-813F11.3, RP11-21C4.4, RP1-197J16.1, RPS29P24, RPS29P25, TOMM22P4, RPF2P2, RP11-25D10.1, RP5-937E21.1, TPT1P8, RP11-180I4.1, KRTAP4-5, OR5AC1, RP13-177J6.3, VN1R31P, RPL12P45, OR3B1P,
AC012075.1, RP11-684B2.5, RP11-589F4.2, TBC1D3P7, OR4C2P, CYP2C61P, HLFP1, RP11-81H14.4, OR5BL1P, MTND4LP31, RFC5P1, AP000648.3, RP1-169P22.2, KRTAP4-2, RP3-358H7.1, OR4K4P, SNRPEP10, OR52A5, RP11-315O8.1, RP11-2L13.1, RP11-351E7.2, RP11-244C20.2, CTD-2613O8.1, RP11-601I15.1, RP11-583F24.6,
RP11-62L10.1, GPR139, RP11-846F4.14, RP13-177J6.4, DUX4L25, GS1-54N10.1, NDUFA5P7, OR7A18P, OR9G1, RP13-644M16.2, UBQLN1P1, CA5AP1, SAGE3P, OR4C11, CYCSP44, MTCO3P4, RP11-348M3.6, RP11-485B17.12, RP11-75N20.2, RP11-796L2.1, KRTAP9-2, HMGN1P32, LLNLF-191E4.2, MTND2P25, RP3-347M6.3,
GU182339.12, GU182347.12, RP11-32B5.5, DUSP21, RP11-384D10.1, ARAFP3, IGLVV-66, OR51S1, OR4P4, RP11-72M10.5, MOS, RP11-361A21.3, RP11-600G3.1, AC010655.1, RARRES2P8, RP11-529A4.16, AC004987.10, IGKV3OR2-5, RP11-385M4.2, OR5AP1P, RP1-202I21.3, MTND1P30, RP11-793K1.1, OR7A11P, RP11-216P16.7,
CLPTM1LP1, OR51C4P, OR4A13P, MARK2P10, CARS1P1, OR10J8P, CTC-661I16.2, TOMM20P3, RP11-321E2.11, RPS15AP32, RARRES2P6, RP11-63K6.4, RP1-203C2.2, CTD-2377D24.2, OR5BN2P, CBX3P8, RP11-432M8.1, XXBAC-B33L19.10, NPAP1P7, RP11-64C12.9, PCNPP2, GS1-466O4.2, TPMTP4, AC109638.1, FGFR3P1,
RPL31P59, SNRPGP6, MTND1P28, HPRT1P3, CTD-2151A2.3, DEFB110, UGT2A3P7, HMGB1P32, CCNQP1, AC016696.1, AC010468.3, CRPP1, RPSAP37, AE000660.21, DUX4L13, MIX23P2, OR5W2, RP11-1037D22.1, AC074033.1, AC114814.2, CNN2P11, HAUS8P1, OR7G15P, OR8K4P, RP11-1360M22.10,
RP11-162D9.1, RP11-515C16.7, RP11-593F5.1, SRD5A1P1, SSX19P, RP11-813N20.2, RP3-393B19.1, HMGN2P34, BECN1P2, TCEA1P1, RP11-419N10.6, ABC9-43961700F1.1, CTB-147N14.7, FXYD6P3, OPN1MW2, OR6C64P, RP11-143E21.1, RP11-432M8.15, RP11-646E18.3, TPRX1P1, EXTL2P1, SGO1P2, IQCF6, MEMO1P5, RP11-424E7.5
